Organism: Homo sapiens
Source: Harmonizome dataset GeneSigDB Published Gene Signatures
Set type: PubMedID
Association: gene-PubMedID associations by PubMedID of publication reporting gene signature
Measurement: association by data aggregation

Genes (157):
A2M, AAR2, ACP5, ACTN1, ADAMTSL4, AIF1, ALDH1A1, APOE, B9D1, BTN3A2, C3AR1, CASP1, CASP4, CCDC69, CCL18, CCL2, CCL5, CCR1, CCR5, CD14, CD33, CD44, CD63, CD68, CD81,
CEBPB, CHKA, CLUL1, COL3A1, CRCP, CREG1, CSF1, CSF1R, CSF2RB, CSF3R, CST3, CTSA, CTSL, CTSS, CXCL10, CXCL9, CXCR6, CYBB, CYP1B1, CYP27A1, CYP51A1, DAB2, DAPK1, DFFA, DPYD,
ELOC, ENG, FAP, FASLG, FCER1G, FCGR1A, FCGRT, FLNA, FN1, FOXD3, FPR1, FPR2, FTH1, FTL, GAS1, GBP1, GMEB2, GNLY, GREM1, GZMA, GZMB, GZMH, HDHD5, HLA-A, HLA-B,
HLA-C, HLA-E, HLA-G, ICAM1, IFI30, IFITM1, IFITM2, IFITM3, IGF2R, IL13RA1, IL15RA, IL1R1, IL2RB, IL32, IRF1, IRS2, ITGA5, ITGB2, ITM2B, LAG3, LAIR1, LAMP1, LAPTM4A, LAT, LCP2,
LILRB1, LITAF, LRIT1, LRP10, LTB, LTBR, MARCKS, MGAT1, MMACHC, MMP2, MMP9, MRPL22, MT1H, MT2A, MYD88, NKG7, PARVB, PCDHGA12, PDGFRB, PIEZO1, PLAU, PLAUR, POSTN, PRF1, PSMB10,
PSMB9, R3HCC1L, SAT1, SDC4, SERPINE1, SLC31A2, SOD2, SPARC, STAT1, STAT4, STX11, TANC2, TAOK3, TAP1, TAP2, TCTN3, THBS1, THY1, TIMP1, TIMP2, TIMP3, TNC, TNFRSF14, TNFSF13, TP53TG5,
TRIM22, TYROBP, UGT2B10, VAC14, VAMP5, WARS1, ZNF451

Gene set: 16081686-SuppTable2
Study: PMID:16081686
Link: http://genesigdb.org/genesigdb/signaturedetail.jsp?signatureId=16081686-SuppTable2
